microRNA: hsa-miR-30a-3p
Species: Homo sapiens
Database: DIANA-TarBase v9

Targets supported by CLASH (2):
- AGGF1 (angiogenic factor with G-patch and FHA domains 1)
- EXOSC2 (exosome component 2)

Targets supported by CLASH, PAR-CLIP (1):
SF3B3

Targets supported by HITS-CLIP (1566):
AAGAB, AAK1, AAMP, AARS2, ABAT, ABCA1, ABCA8, ABCC8, ABHD2, ABHD6, ABI2, AC079447.1, ACACA, ACADS, ACBD5, ACD, ACHE, ACO2, ACSL5, ADAM32, ADCY3, ADGRA3, ADGRB2, ADGRB3, ADGRL2,
ADNP, ADPRHL1, ADSS2, AEBP1, AFAP1L2, AFF1, AFF2, AFP, AFTPH, AGA, AGFG1, AGO4, AGPAT4, AGPAT5, AHCTF1, AHCYL1, AHI1, AIF1, AK5, AKAP10, AKAP6, AKR1A1, ALDH2, ALDH9A1, ALK,
ALPL, AMD1, ANAPC16, ANKHD1, ANKRD1, ANKRD12, ANKRD27, ANKRD50, ANKRD6, ANKZF1, ANP32B, AP1AR, AP2M1, AP3B1, AP3D1, AP4B1, APBA1, APPBP2, AQR, ARF1, ARGLU1, ARHGAP11A, ARHGAP11A-SCG5, ARHGAP11B, ARHGAP21,
ARHGAP31, ARHGAP32, ARHGEF9, ARID4A, ARK2N, ARL15, ARL3, ARL5A, ARL5B, ARMC1, ARPC5L, ARPP19, ARRB2, ARRDC3, AS3MT, ASB8, ASCC3, ASF1A, ASH1L, ASS1, ASTN1, ATAD1, ATAD2, ATAD2B, ATF2,
ATG2B, ATG5, ATL2, ATM, ATP11B, ATP11C, ATP13A1, ATP1A2, ATP1B2, ATP2B1, ATP2B2, ATP2B4, ATP5F1B, ATP6AP2, ATP6V1D, ATP6V1G1, ATP6V1G2-DDX39B, ATP8B1, ATRNL1, ATRX, ATXN7, ATXN7L3B, AURKAIP1, B3GALT1, B3GALT2,
B3GAT1, BAG2, BAG3, BAG4, BAG5, BBS7, BBX, BCAP29, BCL2L13, BCL6, BCLAF1, BFAR, BHLHE40, BICDL1, BIRC2, BIRC3, BIRC6, BLMH, BLTP1, BNIP2, BOD1L1, BORA, BORCS7-ASMT, BPNT1, BRCA1,
BRD1, BRD3, BRD7, BRD8, BRIP1, BRWD1, BRWD3, BSN, BTAF1, BTBD1, BTBD8, BTG1, BZW2, C15orf61, C1orf122, C1S, C3orf70, C5orf24, C6orf62, C8orf34, CA8, CABIN1, CABYR, CACNA2D1, CACNA2D3,
CADM2, CADPS2, CALM3, CALR, CAMK2G, CAMKK2, CAMKV, CAMSAP2, CAMTA1, CAPN7, CAPZA1, CASK, CASKIN2, CAV1, CBLL1, CBX2, CBX5, CCAR2, CCDC117, CCDC170, CCDC174, CCDC181, CCDC30, CCDC34, CCDC47,
CCDC50, CCDC51, CCDC59, CCDC80, CCDC85A, CCDC88A, CCDC88C, CCNA2, CCNB2, CCNT1, CCSER2, CCT2, CCT6A, CD24, CD9, CDC5L, CDIPT, CDK13, CDK17, CDK19, CDK5RAP2, CELF2, CENPC, CEP128, CEP152,
CEP55, CEP70, CEP95, CGNL1, CHAC1, CHAC2, CHAF1A, CHD1, CHEK1, CHGB, CHID1, CHL1, CHMP4A, CHST14, CHSY1, CHTF8, CIAO2A, CIAO3, CIRBP, CKMT2, CLASP1, CLCN6, CLEC16A, CLIP2, CLK2,
CLPTM1L, CNOT6, CNOT6L, CNOT7, CNR1, CNTN1, CNTNAP2, COG4, COL11A1, COL12A1, COL1A1, COL1A2, COL5A2, COP1, COPB2, COPS6, COPS7A, CORO2A, COX20, CPD, CPEB3, CPEB4, CPLANE1, CPNE3, CPSF1,
CPSF2, CPSF3, CPT1A, CRBN, CRCP, CREB1, CREBRF, CRTAP, CSE1L, CSGALNACT2, CSMD3, CSPG5, CSRP1, CSRP2, CTCF, CTDSPL2, CTNNAL1, CTSC, CTTNBP2NL, CUL3, CUL4A, CUL4B, CUL5, CXADR, CXXC4,
CYP1B1, DAP3, DCAF1, DCAF5, DCK, DCN, DCPH1, DCUN1D1, DDB1, DDHD1, DDI2, DDX10, DDX24, DDX46, DDX50, DECR1, DEK, DERPC, DHDDS, DHTKD1, DHX15, DHX36, DHX8, DICER1, DKK1,
DLC1, DLG2, DLGAP2, DMD, DMXL1, DNAAF9, DNAJB9, DNM1, DNM1L, DNM3, DNMT3A, DOCK10, DOCK3, DOCK9, DPP10, DPY19L2, DPYD, DRG2, DSCAM, DSTN, DTWD1, DUS4L-BCAP29, DUSP16, DUSP5, DVL3,
DYNLL1, DZIP3, E2F4, E2F8, ECPAS, ECT2, EDEM3, EEF1A1, EEF1A2, EEF2K, EEIG2, EFNA5, EFNB2, EFNB3, EFR3A, EHBP1, EHD3, EHF, EHHADH, EIF1, EIF2A, EIF2B4, EIF3K, EIF3M, EIF4A2,
EIF4G3, EIF5B, ELAC2, ELAVL3, ELF1, ELF2, ELK3, ELL2, ELOVL7, ELP2, EML4, ENC1, ENOPH1, ENSG00000167807, ENSG00000249319, ENSG00000254692, ENSG00000255330, ENSG00000255639, ENSG00000256500, ENSG00000256646, ENSG00000258465, ENSG00000258674, ENSG00000258790, ENSG00000261147, ENSG00000267318,
ENSG00000267618, ENSG00000271741, ENSG00000273155, ENSG00000273269, ENSG00000276087, ENSG00000282988, ENSG00000283228, ENSG00000283782, ENSG00000284461, ENSG00000285827, ENSG00000285953, ENSG00000285991, ENSG00000288637, ENSG00000288841, ENSG00000289027, ENSG00000289720, ENSG00000290183, ENSG00000290315, EOGT, EPB41L2, EPHA7, EPHX1, EPHX4, ERAP1, ERBIN,
ERC2, ERF, ERI3, ERP29, ERP44, ESRP1, EXOC2, EXOC3, EZH2, FAM13B, FAM149B1, FAM171B, FAM222B, FAM228B, FAM8A1, FAR1, FARP1, FARSB, FASTKD1, FASTKD5, FBXL4, FBXO11, FBXO16, FBXO25, FBXO28,
FBXO3, FBXO33, FBXO42, FBXW7, FDFT1, FEM1B, FEM1C, FER, FGD4, FGF1, FGF9, FGFR3, FHL1, FHOD3, FIP1L1, FKBP15, FKBP3, FKBP4, FLRT2, FLT1, FMC1-LUC7L2, FMNL2, FNDC3A, FOXA1, FOXK2,
FOXM1, FOXO3, FOXP1, FRMD6, FRS2, FSCN1, FSD1L, FSTL4, FTO, FUNDC1, FUS, FYCO1, FYTTD1, G3BP1, G3BP2, GABPA, GABRA1, GABRA2, GABRA3, GABRA5, GABRB2, GABRB3, GALNT1, GALNT15, GAP43,
GAPVD1, GART, GAS2L3, GAS7, GATAD2A, GBF1, GCGR, GCNT2, GCOM1, GDAP2, GDF6, GDI2, GEMIN5, GFAP, GFM2, GGCT, GIGYF2, GINM1, GJB6, GLB1, GMEB1, GMEB2, GMPPB, GMPR, GMPS,
GNAL, GNAQ, GNAS, GNB1, GNL2, GNPDA1, GNPNAT1, GOLGA2, GOLGA5, GOLM2, GPAT3, GPATCH1, GPATCH2L, GPD2, GPHN, GPKOW, GPR137C, GPR139, GPR27, GPRASP2, GPSM3, GREB1, GRIA2, GRIA3, GRIN1,
GRP, GSKIP, GSN, GSTCD, GSTM3, GTF2B, GTF2E1, GTF2E2, GTF2H3, GTF3C1, GTF3C2, GTF3C4, GTPBP4, GTSE1, GUCY1A2, GYS1, H2AC4, H2AC7, H4C4, H6PD, HAGH, HAT1, HCLS1, HEATR5B, HEATR6,
HECTD4, HECW1, HELQ, HERC1, HERC4, HIC2, HIP1, HIPK1, HIVEP1, HIVEP2, HK2, HLTF, HMCN1, HMG20A, HMGA1, HMGA2, HMGN4, HMMR, HNRNPD, HNRNPDL, HNRNPUL2, HP1BP3, HS2ST1, HS6ST2, HSF2,
HSPA4, HSPH1, HTATSF1, HTR5A, HTRA1, HTT, HYAL2, ICE1, IDE, IDH2, IER5, IFT20, IFT22, IFT25, IFT54, IFT57, IGF1R, IGFBP6, IL18RAP, IL1RAPL1, ILF2, IMMT, ING2, INO80C, INO80D,
INSIG2, INTS10, INTS2, INTS6, INTS7, INTS8, INTU, IPO5, IPO9, IQCJ-SCHIP1, IQGAP1, IREB2, IRS2, ISCA2, ISOC1, ITCH, ITFG1, ITGA1, ITGB1BP1, ITGB4, ITM2A, ITPR2, ITSN1, ITSN2, JMY,
KANK4, KANSL1, KAT2B, KAT6A, KAT7, KAT8, KBTBD3, KCNA1, KCNA3, KCNB2, KCNH2, KCNIP1, KCNIP4, KCNQ5, KCNV1, KCTD16, KCTD20, KDM2A, KDM5A, KDM5B, KDM5D, KIAA0232, KIAA0319L, KIAA1549L, KIAA2013,
KIDINS220, KIF11, KIF14, KIF21A, KIF2A, KIF2C, KIF3B, KIF3C, KIF5B, KIF5C, KIFAP3, KIFC1, KITLG, KLC1, KLC2, KLF12, KLF3, KLHL11, KLHL2, KLHL7, KMT2E, KMT5B, KPNA4, KRIT1, KYAT3,
L1CAM, L3MBTL2, LAMA2, LAMB1, LAMB3, LAP3, LARP4B, LATS2, LCOR, LEMD3, LIG3, LNX1, LOC128092251, LONRF1, LRATD2, LRP11, LRPAP1, LRRC1, LRRC4, LRRC40, LRRC61, LRRFIP1, LRRK2, LRRN1, LSM11,
LSM3, LTA4H, LYPD6, LYRM4, LYST, LZTS2, MADD, MAGED1, MAGED2, MAGEH1, MAGT1, MAN2A1, MAN2A2, MAP1A, MAP2, MAP2K1, MAP3K1, MAP3K21, MAP3K8, MAP3K9, MAPKAPK5, MAPRE2, MAPT, MARS1, MATCAP2,
MATR3, MB21D2, MBLAC2, MBNL1, MBNL2, MBNL3, MBTD1, MCM6, MDH1, MDH2, MEA1, MEAF6, MEGF9, MEIS1, METTL2B, MFN1, MFSD6, MGLL, MIA2, MIA3, MICAL2, MID1, MIER3, MIMS2, MKKS,
MKX, MLEC, MLIP, MLLT10, MMGT1, MMP16, MMP2, MMRN1, MMUT, MOG, MON2, MORC3, MPDZ, MPHOSPH9, MRAS, MRM3, MRPL20, MRPL3, MRPL30, MRPL9, MSANTD4, MSH5, MSH5-SAPCD1, MSI2, MSL1,
MSL2, MTA2, MTA3, MTCL3, MTDH, MTHFSD, MTMR2, MTO1, MTR, MTREX, MTX1, MYBL1, MYCBP2, MYEF2, MYH10, MYL2, MYL5, MYO16, MYO18A, MYO6, MYOM1, MYZAP, NAA15, NAA25, NAB1,
NABP1, NALF1, NAP1L4, NARS2, NASP, NAV1, NBEA, NCAM1, NCAM2, NCAPG, NCAPG2, NCBP1, NCBP3, NCEH1, NCKIPSD, NCOA2, NCOA3, NCOA6, NCOR1, NDC1, NDE1, NDFIP1, NDUFA9, NDUFB11, NDUFS1,
NEB, NECAB1, NET1, NFASC, NFE2L2, NFIA, NFKB2, NFS1, NHERF2, NIBAN1, NIN, NIPAL2, NIPSNAP3A, NISCH, NKRF, NLE1, NLGN1, NLK, NLRC4, NME2, NMNAT2, NOL4, NPAT, NPLOC4, NPRL3,
NR1D2, NR2C2, NR2C2AP, NRCAM, NRDC, NRIP1, NRXN3, NTNG1, NTRK3, NUB1, NUBPL, NUP107, NUP160, NUP188, NUP43, NUP54, NUP88, NUP98, NXN, NYAP2, OBSL1, OGA, OGFOD1, OPA1, OSBPL11,
OSBPL8, OSGIN2, OSMR, OTUD6B, OXSR1, P4HA1, PAICS, PAIP2, PAK2, PAK3, PAM, PANK1, PANK3, PAPOLA, PAPPA, PAPSS1, PARG, PARP6, PATZ1, PBRM1, PBX3, PCBP1, PCCA, PCDH11X, PCDH17,
PCDH9, PCDHGA1, PCED1A, PCGF2, PCGF5, PCLO, PCM1, PCMT1, PCNP, PCNT, PCNX4, PDAP1, PDCD10, PDCD1LG2, PDCD2, PDCD6IP, PDE1A, PDE1C, PDE2A, PDE3A, PDE3B, PDE4DIP, PDGFRA, PDGFRB, PDK4,
PDPK1, PDS5A, PDZD11, PDZD2, PDZD4, PDZD8, PEAK1, PEG10, PEX2, PEX5L, PGAP3, PGD, PGGT1B, PGM3, PGPEP1, PGRMC2, PHACTR2, PHAF1, PHF20, PHF3, PHIP, PHKB, PHLDA1, PI4KA, PIAS2,
PIEZO2, PIK3C2B, PIK3CB, PIK3R1, PIK3R3, PIK3R4, PIKFYVE, PITPNB, PKD2, PKIA, PKN2, PLA2G15, PLAA, PLCB1, PLCG1, PLCL1, PLCXD3, PLEKHA8, PLEKHB2, PLEKHH1, PLEKHM3, PLRG1, PLXNA2, PLXNB1, PLXND1,
PMP2, PMS1, PMS2, PNN, PODXL, POGK, POLA1, POLE3, POLR1B, POLR3B, POLR3D, POLR3K, POLRMT, POMGNT1, PON2, POSTN, PPFIA1, PPIL1, PPIL4, PPIP5K2, PPM1E, PPM1H, PPP1R12A, PPP1R12B, PPP1R13B,
PPP1R16B, PPP1R18, PPP1R2, PPP1R9A, PPP2R2A, PPP2R5E, PPP3CA, PPP3CC, PPP4R3A, PPP4R3B, PPWD1, PRDM10, PRDX1, PRDX2, PREB, PREX2, PRKAA1, PRKAR1A, PRKAR2B, PRKCB, PRMT1, PRMT5, PRP4K, PRPF40A, PRPF6,
PRR14L, PRRC2B, PRRX1, PRXL2A, PSIP1, PSMA2, PSMA6, PSMB1, PSMD10, PSMD4, PSME3IP1, PTBP2, PTBP3, PTDSS1, PTEN, PTGFRN, PTGR3, PTGS1, PTN, PTP4A1, PTPDC1, PTPN12, PTPRA, PTPRD, PTPRG,
PTPRN, PTPRR, PTPRZ1, PUM1, PUM3, PURB, PVALB, PWWP2A, PYGO1, QRSL1, QTMAN, RAB30, RAB3A, RAB9A, RABGEF1, RABL3, RAD21, RAD50, RAE1, RAI14, RALA, RALGAPA2, RANBP6, RAPGEFL1, RASA2,
RASEF, RASGRF1, RASSF8, RBBP7, RBBP9, RBL1, RBM23, RBM26, RBM39, RBM41, RBM47, RBMS2, RELN, RETREG1, REV1, RFC1, RFFL, RFX7, RFXAP, RGS9BP, RIC8B, RICTOR, RIMBP2, RIMS2, RIOX1,
RIPOR2, RLF, RLIM, RNF11, RNF13, RNF14, RNF146, RNF19A, RNF19B, RNF20, RNF208, RNF213, RNF216, RNF220, RNF34, RNF41, ROBO1, ROCK1, ROCK2, ROR1, RPAP3, RPL12, RPL19, RPL36, RPL6,
RPP30, RPRD2, RPS3A, RPS6KA3, RPS6KA5, RPS6KC1, RPSA, RRAGB, RRAGC, RREB1, RRM1, RRP12, RSU1, RTN4, RTN4RL1, RUFY1, RUFY3, RYR2, RYR3, S100A10, SAMD12, SAMD8, SAMHD1, SAV1, SBDS,
SBF2, SBNO1, SCAI, SCFD1, SCFD2, SCHIP1, SCN2A, SCN8A, SEC11C, SEC23A, SEC63, SELENBP1, SELENOS, SELENOT, SELENOW, SEMA5A, SEMA6A, SENP5, SENP6, SEPHS1, SEPTIN4, SERPINB1, SERPINE1, SESN3, SET,
SEZ6L, SEZ6L2, SF3A3, SFMBT1, SH3BP5, SH3D19, SH3GL2, SHANK2, SHISA9, SHLD2, SHLD3, SHROOM3, SIAE, SIPA1, SIPA1L2, SIX4, SKIDA1, SKIL, SLAIN2, SLBP, SLC19A2, SLC25A19, SLC25A36, SLC25A39, SLC25A4,
SLC2A4RG, SLC30A1, SLC31A1, SLC35B1, SLC38A12, SLC38A9, SLC39A6, SLC44A1, SLC44A2, SLC45A3, SLC4A10, SLC4A8, SLC5A3, SLC6A17, SLC9A6, SLF2, SLITRK3, SLITRK4, SLK, SLU7, SMAD7, SMAP1, SMARCA4, SMARCAD1, SMC6,
SMCR8, SMG8, SMIM13, SMIM17, SMURF1, SMURF2, SNAI2, SNAP47, SNAP91, SNRNP200, SNRNP70, SNW1, SNX25, SNX30, SOBP, SOD2, SORBS1, SORL1, SORT1, SOX4, SP1, SP2, SP4, SPAG16, SPAG9,
SPATA2L, SPATS2L, SPCS3, SPECC1, SPECC1L, SPECC1L-ADORA2A, SPG7, SPIRE1, SPOCK2, SPON1, SPRTN, SPRYD4, SPTLC2, SPTY2D1, SREBF2, SREK1, SRFBP1, SRP54, SRP68, SS18, SSH2, STAM2, STARD7, STAT1, STC1,
STEEP1, STIM1, STK17B, STK24, STK26, STK36, STK38, STK4, STMN2, STRBP, STRN, STT3A, STX16, STX6, STXBP5L, SULF2, SUN1, SUN2, SUPT16H, SURF1, SUZ12, SV2C, SVEP1, SYNE2, SYNGAP1,
SYNJ2, SYNJ2BP-COX16, SYNPO, SYT14, SYT7, SYTL2, SZT2, TADA1, TADA2B, TAF10, TAF1L, TAF9B, TAOK1, TAOK3, TARS1, TBC1D12, TBC1D14, TBC1D19, TBC1D2, TBC1D20, TBC1D23, TBC1D9, TBCC, TBCE, TBCEL,
TBR1, TCERG1, TCF12, TCF25, TCP11L1, TCTN3, TDG, TDRD3, TEAD1, TENM2, TENM3, TENT4B, TEX10, TEX2, TGFBR3, TGIF1, THAP1, THOC1, THOC2, THOC5, THRB, THSD7A, TIAL1, TIMP3, TIPIN,
TKT, TLK1, TLR10, TLR7, TM6SF1, TMCC3, TMEM127, TMEM144, TMEM150C, TMEM151A, TMEM151B, TMEM192, TMEM214, TMEM267, TMEM35B, TMEM59, TMEM64, TMOD1, TMOD3, TMTC1, TNFAIP3, TNIK, TNS2, TOM1, TOMM20,
TOP1MT, TOP2B, TP53BP1, TPI1, TPM2, TPR, TRAK1, TRAPPC11, TRAPPC2B, TRAPPC8, TRAPPC9, TRIB2, TRIM2, TRIM26, TRIM39-RPP21, TRIM9, TRIP11, TRMT1L, TRPM2, TRPM7, TSC22D3, TSGA10, TSHZ2, TSLIG3B, TSR1,
TTC13, TTC8, TTF1, TTLL7, TUBGCP5, TUG1, TULP4, TUT4, TXNDC15, TXNIP, TYMS, UBA2, UBA3, UBA6, UBA7, UBE2E1, UBE2H, UBE2K, UBE2M, UBE2O, UBE2Q2, UBE3A, UBE4A, UBL3, UBL4A,
UBLCP1, UBN2, UBR1, UBR2, UBR3, UBR5, UBXN10, UBXN7, UFSP2, UGGT1, UHMK1, UHRF2, UNC80, URB1, USP15, USP28, USP30, USP32, USP33, USP47, USP51, USP54, USP8, USP9Y, UTP20,
UTP25, UTRN, UXT, VANGL1, VAT1, VAV2, VCP, VCPIP1, VDAC2, VIRMA, VPS13A, VPS16, VPS33A, VPS36, VPS37A, VPS45, VPS4A, VPS9D1, VTI1B, VWF, WASHC5, WBP4, WDR11, WDR17, WDR6,
WIPF2, WLS, WNK2, WSB2, WSCD1, WSCD2, WWC2, XAB2, XPNPEP1, XPO4, XPO5, XPO7, XRN2, YBX3, YIPF4, YLPM1, YPEL4, YWHAZ, ZBTB10, ZBTB11, ZBTB14, ZBTB18, ZBTB20, ZBTB24, ZBTB34,
ZBTB40, ZBTB44, ZBTB7C, ZC3H11A, ZC3H12C, ZC3H6, ZCCHC14, ZCCHC2, ZCCHC7, ZDBF2, ZDHHC7, ZEB2, ZFAND5, ZHX1, ZMAT4, ZMPSTE24, ZMYM1, ZMYM3, ZNF106, ZNF148, ZNF207, ZNF236, ZNF24, ZNF263, ZNF3,
ZNF385B, ZNF423, ZNF445, ZNF460, ZNF507, ZNF574, ZNF585B, ZNF644, ZNF740, ZNF76, ZNF770, ZRANB2, ZSCAN29, ZSWIM6, ZYG11B, ZZZ3

Targets supported by HITS-CLIP, PAR-CLIP (385):
ABCB1, ACIN1, ACLY, ACSF2, ACSL4, ACTL6B, ACTR2, ADK, AFDN, AFF4, AHDC1, AKAP12, AKAP13, AKAP9, AKT3, AMOTL2, AMPD2, ANKH, ANKHD1-EIF4EBP3, ANKIB1, ANKRD11, ANKRD40, ANKRD52, AP1G1, APLP2,
ARHGAP12, ARHGAP29, ARHGAP35, ARPC2, ASAP1, ASNS, ASXL2, ATF7IP, ATMIN, ATP1A1, ATP5F1A, ATP6V1C1, ATP9A, ATXN1, ATXN2L, AVL9, B2M, B4GALT5, BAG6, BECN1, BIRC5, BLTP2, BRD2, BRD4, BRPF3,
BTBD7, BUB1, CAP1, CAPN2, CBX6, CC2D1A, CCDC6, CCN2, CD2BP2, CDC37, CDH1, CENPF, CEP350, CHD2, CHD6, CHD7, CHD8, CHD9, CIT, CKAP5, CLSTN1, CLTC, CNBP, CNOT1, CNOT9,
CNTROB, COPS2, COPS3, COX16, CRTC3, CSNK1D, DCTN1, DCUN1D5, DDX17, DDX21, DDX39B, DDX3X, DDX6, DHX30, DHX9, DIAPH1, DNAJA1, DNMT1, DNTTIP2, DOCK5, DPP3, DSP, DST, DYNC1H1, DYRK1A,
E2F3, ECE1, EDC3, EEF2, EI24, EIF2S1, EIF3E, EIF4B, EIF4G1, EP300, ERC1, ERCC3, EWSR1, EXOC6B, FAT1, FBXL12, FGF2, FLNB, FLNC, FN1, FNBP1L, FOS, FOXN3, FRYL, FSTL1,
GANAB, GARS1, GLCE, GOLGA3, GOLGA4, GOLGB1, GOLIM4, GRPEL1, GSK3B, GTF2I, GUCY1B1, H2AC11, H2AC17, HECTD1, HIPK2, HIPK3, HIRA, HLA-B, HMGXB3, HNRNPH3, HNRNPK, HNRNPM, HSPA9, HUWE1, IL1B,
ILK, INTS14, IQGAP3, ISG20L2, ITGA2, ITGB8, IVNS1ABP, JADE1, JARID2, JPT1, KARS1, KDM3B, KIAA1549, KIF23, KIF4A, KMT2A, KMT2C, KPNB1, KRT8, KTN1, LAMA3, LAMC1, LAMC2, LARP1, LIMCH1,
LOC128125822, LONP2, LRP1, LRRC58, LUC7L2, MACF1, MAP1B, MAP2K2, MAP4, MAPK6, MARK3, MDN1, MED13, METAP2, MFF, MPHOSPH10, MRPL44, MT-ND5, MTCL2, MTF2, MTHFD2, MYC, MYH9, MYL12B, MYLIP,
MYNN, MYO9B, NCKAP1, NCOR2, NDRG1, NDUFA13, NDUFC1, NF1, NFAT5, NFATC3, NFIX, NME1-NME2, NONO, NR3C1, NRP1, NSA2, NSD2, NSUN2, NUP155, NUP62, OS9, OSBP, PA2G4, PALLD, PALM2AKAP2,
PCF11, PEA15, PEX19, PHB1, PKP4, PLEC, PLP2, PM20D2, POFUT1, POLR1A, PPP1R11, PPP1R9B, PPP2R1A, PRELID1, PRKD3, PRKDC, PRRC2A, PRUNE2, PSAP, PSD3, PSMB4, PSMD11, PSMD2, PSME4, PTPN13,
PTPN3, PTPN4, PTPRF, PTPRK, PTPRM, PYGO2, QKI, QSER1, RAB11FIP4, RAB22A, RAD51AP1, RAN, RAPGEF2, RARA, RBM25, RBM3, RC3H2, REV3L, RIMOC1, RMDN3, RPL35, RPL4, RPN2, RPS6KB1, RSF1,
RSPRY1, SATB1, SCAF11, SCAF4, SEC16A, SEC62, SEMA7A, SERBP1, SETD2, SF3B1, SF3B2, SHC4, SIN3A, SKI, SLC12A6, SLC17A5, SLC38A1, SLC38A2, SLIRP, SMARCA2, SMC2, SMCHD1, SNRNP40, SNX12, SOD1,
SPART, SPEN, SPHKAP, SPTAN1, SPTBN1, SPTBN2, SRRM1, SRRM2, SRSF1, STAU1, SUPT6H, SWAP70, SYNE1, TACC1, TANC2, TAX1BP1, TBC1D9B, TBL1XR1, TET3, TFRC, TIAM1, TIMM8A, TIMM8B, TLN1, TMEM132A,
TMEM168, TMEM87A, TMTC3, TNFAIP1, TNPO3, TNRC6B, TOP1, TOP2A, TP53I13, TRIM37, TRIO, TRIP10, TRIP12, TRPC4AP, TSC2, TTC17, TTN, TTPAL, TXLNA, UACA, UBAP2, UBAP2L, UBE2G1, UBP1, UBQLN1,
UPF2, USP1, USP24, USP25, USP37, USP38, VAMP7, VCAN, VEGFA, VMP1, WAPL, WDR1, WEE1, WNK1, WWP2, YME1L1, YTHDC1, YTHDC2, YTHDF1, YWHAB, YWHAE, YWHAQ, ZBED6, ZBTB1, ZFHX3,
ZFP36L2, ZFP91, ZFR, ZFYVE26, ZFYVE9, ZMYM4, ZNF367, ZNF407, ZNF462, ZNF609

Targets supported by HITS-CLIP, PAR-CLIP, Western Blot, qPCR (1):
- CDK6 (cyclin dependent kinase 6)

Targets supported by HITS-CLIP, PAR-CLIP, qCLASH (9):
BAZ2A, BPTF, CDK12, GLO1, HSP90AA1, NUFIP2, SLC1A5, SMG1, UBQLN2

Targets supported by HITS-CLIP, qCLASH (14):
ARF6, CDC27, DDX18, FAM199X, IFT38, MYO5A, NUP214, PPP2R5A, RBBP4, RP2, SLC35F5, SYDE2, TMF1, UVRAG

Targets supported by HITS-CLIP, qPCR (2):
CEMIP2 THBS1

Targets supported by PAR-CLIP (969):
AARS1, ABCC10, ABCF1, ABHD17B, ABI1, ABL1, ABR, ABRAXAS1, ACBD6, ACTR8, ACVR2B, ADAM2, ADAR, ADCY1, ADD2, ADHFE1, ADRM1, AFAP1, AFG3L2, AGO2, AGRN, AHNAK, AHNAK2, AHSA1, AIP,
AJUBA, AKAP1, AKAP11, AKAP17A, AKAP8L, ALDH1A3, ALDH3B1, AMBRA1, AMOTL1, ANAPC5, ANK3, ANKLE2, ANKRD17, ANKRD33B, ANP32A, ANP32D, ANXA2, AP1B1, AP1S1, AP2A1, AP2B1, API5, APP, ARF3, ARFIP2,
ARHGAP17, ARHGAP39, ARHGDIA, ARHGEF1, ARHGEF12, ARHGEF2, ARID1A, ARID2, ARID5B, ARL2, ARMH4, ARRB1, ASB13, ASPH, ATF5, ATG2A, ATG9A, ATN1, ATOSA, ATP10A, ATP5F1C, ATP5F1E, ATP5MC2, ATP5ME, ATP5MF,
ATP6V0D1, AXL, BAHD1, BANP, BAZ1B, BAZ2B, BCAR3, BCHE, BCL2L1, BCL9, BCL9L, BCORL1, BMAL2, BMP2, BRAF, BRF1, BRI3, BRIX1, BRMS1L, BRPF1, BSG, BTRC, C22orf46P, C2CD3, C6orf136,
CACNA1D, CAD, CALU, CAMSAP1, CAMSAP3, CANT1, CAP2, CAPRIN1, CAPRIN2, CAPS, CARS1, CAST, CAVIN1, CBL, CCDC85B, CCDC9B, CCNG1, CCNK, CCT3, CCT4, CCT5, CD164, CD4, CD44, CDC23,
CDC25A, CDC25B, CDC50B, CDK1, CDK11B, CDK16, CDKL5, CDKN1B, CDKN2B, CDR2, CDS2, CELSR1, CEP295, CERS2, CFAP298, CHD4, CHML, CHORDC1, CHUK, CKAP4, CKB, CMPK1, CNIH1, CNIH4, CNN2,
CNOT12, CNTNAP1, COA4, COA6, COBL, COL4A2, COPS7B, COQ9, CORO1C, COTL1, COX5B, COX7A2L, CPA4, CPS1, CRABP2, CREBBP, CREBZF, CRIM1, CRK, CSDE1, CSF1, CSPP1, CTC1, CTIF, CTR9,
CTRL, CTSB, CTU2, CUL1, CUX1, CXCL8, CYRIB, CYTH3, DAAM1, DAB2, DAG1, DAPK1, DARS2, DAZAP2, DCAF16, DCAF8, DCBLD2, DCLRE1B, DCTD, DCUN1D4, DDAH1, DDHD2, DDIT4, DDOST, DDR1,
DDX27, DDX42, DENND1A, DENND5A, DERL2, DHCR24, DHX38, DHX40, DIDO1, DNAAF5, DNAJB6, DNAJC11, DNAJC27, DNAJC5, DNM2, DNPEP, DNTTIP1, DPP9, DPPA4, DPYSL2, DROSHA, DTX3L, DUSP4, DYNLL2, DYNLT3,
DYRK1B, DZIP1L, EBNA1BP2, ECHS1, EDRF1, EGR1, EHBP1L1, EHD2, EHMT2, EIF2B2, EIF2B3, EIF2D, EIF2S2, EIF2S3, EIF3A, EIF3B, EIF4A1, EIF4EBP2, EIF4G2, EIF5, EIF6, ELF3, ELK1, ELK4, ELP1,
EMB, EMC4, EMID1, EMILIN2, EMSY, EN1, ENAH, ENO1, ENSG00000241489, ENSG00000284292, EP400, EPHA2, ERCC4, ERLIN1, ESF1, ESRRA, ETF1, ETNK1, ETS2, EXOSC10, EXT2, EYA2, FAM111A, FAM120A, FAM168A,
FAM217B, FAM50A, FAM53C, FBRS, FBXL19, FDPS, FHIP1B, FHIP2B, FHOD1, FIGN, FKTN, FLII, FLNA, FMN1, FMR1, FNBP1, FOSL2, FOXJ3, FOXK1, FOXR2, FRAT1, FRAT2, FZD7, FZR1, G6PD,
GAB1, GABARAP, GAN, GAPDH, GATAD2B, GBA1, GCN1, GFUS, GIGYF1, GINS1, GLIS2, GLUL, GNL3, GNPTAB, GOT1, GOT2, GPATCH8, GPBP1, GPC6, GPCPD1, GPR158, GPRC5A, GRAMD1A, GRSF1, GSE1,
GSTK1, GTF2A1, GTF2H2C, GTF3A, GTPBP10, GUCD1, H1-4, H2AC14, H2AC21, H3C10, HADHA, HARS1, HCFC1, HDAC7, HDGF, HDIP1, HDLBP, HELLS, HELZ, HELZ2, HEPHL1, HERC6, HEXIM1, HIF1A, HK1,
HLA-A, HLA-F, HNRNPU, HNRNPUL1, HOXA7, HOXC8, HRH1, HSD17B4, HSP90AB1, HSP90B1, HSPA5, HSPG2, HYPK, IARS1, IFI44L, IGF1, IGF2BP2, IGF2R, IGFBP4, IL27RA, IL6R, ILF3, IMPDH1, INO80, INTS1,
INTS3, INTS4, IP6K1, IRF9, IRS1, ITGAE, ITGB1, ITM2C, ITPK1, JADE2, JAK1, JAZF1, KANK2, KAT2A, KAT5, KCNJ16, KCNJ2, KCNS3, KCTD15, KCTD7, KDELR2, KDM4A, KIAA1191, KIF15, KIF1C,
KIRREL1, KLF13, KLRK1, KMT2D, KPNA6, KRAS, KRT10, KRT7, L2HGDH, LAMA4, LAMB2, LAMC3, LAPTM4A, LBR, LCLAT1, LCP1, LETMD1, LIF, LINS1, LLGL1, LLGL2, LMAN2, LMNA, LMNB2, LMTK2,
LNPEP, LOC112694756, LOXL2, LPCAT1, LPL, LRFN4, LRRC47, LRRC59, LRRC8D, LSR, LYSMD3, LZTR1, M6PR, MAF, MAF1, MAGI1, MAGI3, MAL2, MAP3K14, MAP3K19, MAP4K4, MAP4K5, MAP7D1, MAPK9, MAPKAPK2,
MARCO, MARK4, MAST4, MASTL, MAVS, MBD3, MCM3AP, MCM4, MCMBP, MDM2, MED12, MEF2D, METTL13, METTL16, MEX3A, MEX3C, MGA, MGAT1, MGAT4B, MICAL3, MICALL1, MID1IP1, MIER2, MINAR2, MISP,
MKI67, MLF2, MLLT1, MMP14, MNT, MOB3A, MOGS, MPRIP, MREG, MRFAP1, MRI1, MRPL57, MRPS10, MRPS23, MRPS34, MSH6, MSN, MT-CO2, MT-CYB, MTCL1, MTFR1L, MTHFD1L, MTMR9, MTSS2, MTX3,
MUC1, MUC5B, MYBL2, MYO1B, MYO1D, MYO1E, MYO1H, MYOF, MYORG, NAA50, NACC2, NAP1L1, NBDY, NCDN, NCF2, NCLN, NCOA5, NCOA7, NDST1, NDST4, NDUFAF4, NECTIN2, NEK8, NENF, NFATC2IP,
NFE2L1, NFIB, NFIC, NFKBIA, NFYA, NHSL1, NME1, NOC2L, NOL6, NOMO1, NPM1, NPNT, NPTX1, NQO1, NR2F2, NR4A1, NR4A2, NRAS, NRDE2, NSD1, NTN1, NUAK1, NUCB1, NUCLEOLIN, NUDC,
NUDT21, NUP153, NUP210, NXT2, OR56A4, OTX1, P4HB, PAF1, PAK4, PARD6B, PARP14, PATJ, PCBP4, PCCB, PCDHGA12, PCSK9, PDGFB, PDIA4, PDLIM1, PDS5B, PES1, PEX26, PFDN4, PFKM, PHC3,
PHF20L1, PHLDB2, PHLPP2, PI15, PITPNM1, PITPNM3, PITRM1, PKM, PKP1, PLAG1, PLCB3, PLD3, PLXNA4, PNKD, PNPLA6, POC1B-GALNT4, POGZ, POLA2, POLDIP2, POLR2A, POMGNT2, POMP, PPARGC1B, PPIB, PPM1A,
PPM1G, PPP1CB, PPP1CC, PPP1R10, PPP1R15A, PPP2R2C, PPP3R1, PRC1, PRCC, PRDM4, PRDX3, PRDX4, PRKACA, PRKACB, PRKCSH, PRKRIP1, PRNP, PROCR, PRPF3, PRPF8, PRR12, PRRC2C, PRRT1B, PSMA7, PSMB7,
PSMD14, PSMD6, PTBP1, PTGES3, PTGR1, PTMS, PTPN1, PTPRN2, PUM2, PURA, PUS3, PXN, PYCR2, PYGB, QARS1, R3HCC1, R3HDM2, RAB11A, RAB11B, RAB12, RAB3B, RAB3IL1, RAB5C, RACK1, RAD1,
RAD51D, RAD54L2, RALBP1, RANBP9, RASA1, RASSF3, RB1, RBBP6, RBM15, RBM19, RBM34, RBM4B, RBPJ, RCN1, REEP3, RERE, RFX3, RGP1, RHOF, RHOV, RIF1, RNASEK-C17orf49, RND2, RNF126, RNF141,
RNF145, RNF157, RNF168, RNF187, RNF8, RNH1, RPA1, RPAP1, RPL13, RPL22L1, RPL23, RPL26, RPL27A, RPL37A, RPN1, RPS11, RPS28, RPS6KA4, RPS9, RPTOR, RRM2, RRS1, RSBN1L, RSRC2, RTF1,
RTL6, RUVBL1, RXRA, S100A11, S100A14, SACS, SALL1, SAMD4B, SAP130, SAR1B, SBF1, SBNO2, SCD, SCRIB, SCYL1, SDC4, SEC14L1, SEC22A, SEC61A1, SEMA4C, SENP1, SEPTIN2, SERPINB5, SERPINE2, SESN1,
SETD5, SETX, SEZ6, SF1, SF3A2, SFPQ, SFSWAP, SFXN1, SGK3, SGSM2, SGTA, SH3GL1, SHARPIN, SHC1, SHFL, SHPK, SIAH1, SIK1, SIK3, SIPA1L1, SLC10A5, SLC16A1, SLC25A11, SLC25A25, SLC25A37,
SLC26A2, SLC35E2B, SLC35F6, SLC39A14, SLC3A2, SLC4A1AP, SLC6A7, SLC7A1, SLC7A3, SLCO4A1, SLITRK2, SLTM, SMAD3, SMARCA5, SMARCC1, SMARCC2, SMC1A, SMC3, SMC4, SMG7, SMPD4, SMPDL3B, SNAPC1, SNU13, SNX16,
SNX19, SNX31, SNX8, SOAT1, SORBS3, SPAG5, SPATC1L, SRC, SRCAP, SREBF1, SRGAP1, SRGAP2, SRI, SRPK2, SSH3, SSR1, STAG2, STAT2, STAT3, STAT5B, STC2, STIM2, STK35, STK38L, STK40,
STMN1, STOM, STON2, STRIP2, SUDS3, SURF6, SYNM, SYS1, TACC3, TAF11, TAF15, TAF1D, TAF2, TAF6, TAGLN2, TAPBP, TARDBP, TASOR2, TAX1BP3, TBL1X, TBX19, TCFL5, TCOF1, TEAD2, TEAD3,
TEAD4, TENT4A, TEX261, TFAM, TFCP2, TFE3, TGFB1, TGFBI, TGFBR1, TGM2, THADA, THRA, THRAP3, TIGD7, TINCR, TJP1, TK2, TLE3, TM9SF2, TM9SF4, TMA7, TMBIM6, TMCC1, TMCO1, TMED3,
TMED5, TMED9, TMEM185B, TMEM209, TMEM222, TMEM248, TMEM259, TMEM39B, TMEM60, TMEM9, TNFRSF10B, TNPO2, TNRC18, TNRC6A, TOMM34, TOPBP1, TOR1AIP2, TPM3, TRAF7, TRIAP1, TRIL, TRIM28, TRIM38, TRIM8, TRIQK,
TRMT5, TRPS1, TRRAP, TSC1, TSPAN17, TSPOAP1, TSR3, TTC33, TTC39A, TTC4, TTI1, TTLL11, TUBA1C, TUBB, TUFM, TYK2, UBE2D1, UBN1, UBQLN4, UBR4, UBR7, UBXN4, UFC1, UQCR11, UQCRQ,
URB2, USF2, USP19, USP20, USP7, USP9X, UXS1, VARS1, VCL, VEPH1, VIM, VKORC1L1, VPS13B, VPS13D, VSIG10, VWA3A, WAC, WARS1, WASF2, WDFY2, WDR3, WDR59, WDR81, WDR97, WIPI2,
WIZ, WRAP73, WWC1, XPO1, XRCC2, YARS1, YOD1, YPEL5, YWHAG, ZBED5, ZBTB38, ZBTB39, ZBTB7A, ZBTB7B, ZC3H12A, ZC3H13, ZC3H4, ZC3HAV1, ZFHX4, ZFP36, ZFP36L1, ZGPAT, ZIC3, ZKSCAN1, ZMIZ2,
ZMYND8, ZNF107, ZNF17, ZNF202, ZNF217, ZNF264, ZNF346, ZNF395, ZNF443, ZNF496, ZNF512B, ZNF562, ZNF606, ZNF629, ZNF689, ZNF778, ZNF92, ZNFX1, ZYX

Targets supported by PAR-CLIP, qCLASH (6):
CCNB1, KHDC4, PABPC1, RPL10A, SRPK1, ZC3HAV1L

Targets supported by PAR-CLIP, qPCR (1):
WDR82

Targets supported by Western Blot, qPCR (1):
- CCN1 (cellular communication network factor 1)

Targets supported by qCLASH (30):
- ADAMTS12 (ADAM metallopeptidase with thrombospondin type 1 motif 12)
- ARNT (aryl hydrocarbon receptor nuclear translocator)
- DBT (dihydrolipoamide branched chain transacylase E2)
- DCDC2 (doublecortin domain containing 2)
- DIAPH2 (diaphanous related formin 2)
- DYRK2 (dual specificity tyrosine phosphorylation regulated kinase 2)
- EEF1G (eukaryotic translation elongation factor 1 gamma)
- EIF2AK4 (eukaryotic translation initiation factor 2 alpha kinase 4)
- EPRS1 (glutamyl-prolyl-tRNA synthetase 1)
- FCHSD2 (FCH and double SH3 domains 2)
- GLS (glutaminase)
- GPATCH3 (G-patch domain containing 3)
- ID1 (inhibitor of DNA binding 1)
- IPO8 (importin 8)
- LRBA (LPS responsive beige-like anchor protein)
- LSM14A (LSM14A mRNA processing body assembly factor)
- MRPS7 (mitochondrial ribosomal protein S7)
- MT-ATP6 (mitochondrially encoded ATP synthase 6)
- MT-ND1 (mitochondrially encoded NADH dehydrogenase 1)
- NACA2 (nascent polypeptide associated complex subunit alpha 2)
- SH3GLB1 (SH3 domain containing GRB2 like, endophilin B1)
- SPG11 (SPG11 vesicle trafficking associated, spatacsin)
- SSH1 (slingshot protein phosphatase 1)
- SYNRG (synergin gamma)
- TLE1 (TLE family member 1, transcriptional corepressor)
- VMA21 (vacuolar ATPase assembly factor VMA21)
- VPS39 (VPS39 subunit of HOPS complex)
- WASL (WASP like actin nucleation promoting factor)
- ZC3H15 (zinc finger CCCH-type containing 15)
- ZFAND3 (zinc finger AN1-type containing 3)

Targets supported by qPCR (3):
- TUBA1A (tubulin alpha 1a)
- SLC7A6 (solute carrier family 7 member 6)
- VEZT (vezatin, adherens junctions transmembrane protein)
